# LINC00934

Organism: Homo sapiens
Source: Enrichr library lncHUB lncRNA Co-Expression
Set type: genes whose expression correlates most with the named gene across public RNA-seq samples
Resource: https://amp.pharm.mssm.edu/lnchub/

Genes (100):
ABCB5, AKAP10, ALKBH5, ALX1, ASB2, ATPAF2, BCAR3, BTG4, C12orf42, CA14, CAPN3, CDK2, CLCN7, COPS3, COX10, CYTH3, DCT, DEFB128, DRG2, DUSP19, EDNRB, EFCAB3, ELAC2, FLCN, FLII,
FMN1, GID4, GOLGA6C, GOLGA8F, GOLGA8G, HACL2, HMCN1, HPS5, HSPB8, IL17B, IRF4, LMO1, LZTS1, MAPK7, MED9, MIEF2, MINAR1, MITF, MSRB2, MYEF2, MYO5A, MYOCD, NSG1, NT5DC3, NT5M,
OR4K2, OR5B2, OR5J2, OR7A5, OR7C1, OSTM1, P2RX7, PAX3, PBX1, PMEL, PPT2, PROP1, PRPSAP2, PTGES3L, RASSF3, RENBP, RNF112, RNFT2, RPTOR, SCO1, SGCD, SLC24A5, SLC35G3, SLC35G4, SMCR8,
SNCA, SOX10, SPECC1, SRRM4, ST3GAL6, STX8, SYDE1, TAAR5, TAGLN, TBC1D16, TBC1D7, TFAP2A, TMEM11, TMEM225, TOP3A, TRIB2, TRIM51, TRPV2, UBAP1L, ULK2, VAT1, WARS2, ZNF106, ZNF18, ZNF697
